Organism: Candida tropicalis MYA-3404
Source: Gene Ontology annotations
Aspect: biological process
Evidence codes: IEA electronic annotation

Genes annotated directly (1):
- ADE13 (adenylosuccinase): acts upstream of or within, IEA

Further genes annotated to more specific terms (28):
- CTRG_04268 (ubiquinol--cytochrome-c reductase subunit 10)
- ADE1 (phosphoribosylaminoimidazolesuccinocarboxamide synthase)
- ATP5 (F1F0 ATP synthase subunit 5)
- ATP3 (F1F0 ATP synthase subunit gamma)
- ADE8 (phosphoribosylglycinamide formyltransferase)
- PMR1 (Ca(2+)/Mn(2+)-transporting P-type ATPase)
- CTRG_04987 (uncharacterized protein)
- ATP2 (F1F0 ATP synthase subunit beta)
- CTRG_04991 (sodium transport ATPase 2)
- ADE6 (phosphoribosylformylglycinamidine synthase)
- CCC2 (Cu(2+)-transporting P-type ATPase)
- ADE2 (phosphoribosylaminoimidazole carboxylase)
- PMA1 (H(+)-exporting P2-type ATPase)
- ATP20 (F1F0 ATP synthase subunit g)
- ENA2 (Na(+)-exporting P-type ATPase)
- CTRG_04858 (uncharacterized protein)
- YNK1 (nucleoside diphosphate kinase)
- CYR1 (adenylate cyclase)
- CRP1 (Crp1p)
- CTRG_01184 (AMP deaminase)
- ATP7 (F1F0 ATP synthase subunit d)
- ADE5,7 (bifunctional aminoimidazole ribotide synthase/glycinamide ribotide synthase)
- CTRG_00007 (F1F0 ATP synthase subunit e)
- ATP1 (F1F0 ATP synthase subunit alpha)
- GUA1 (GMP synthase (glutamine-hydrolyzing))
- CTRG_01398 (putative acid anhydride hydrolase)
- ATP16 (F1F0 ATP synthase subunit delta)
- ATP4 (F1F0 ATP synthase subunit 4)

GO term: purine ribonucleotide biosynthetic process
The chemical reactions and pathways resulting in the formation of a purine ribonucleotide, a compound consisting of ribonucleoside (a purine base linked to a ribose sugar) esterified with a phosphate group at either the 3' or 5'-hydroxyl group of the sugar.
Identifier: GO:0009152
Synonyms: purine ribonucleotide anabolism; purine ribonucleotide biosynthesis; purine ribonucleotide formation; purine ribonucleotide synthesis
Parent terms: is a purine nucleotide biosynthetic process; is a purine ribonucleotide metabolic process; is a ribonucleotide biosynthetic process
Child terms with annotated genes: cAMP biosynthetic process (1); GMP biosynthetic process (1); GTP biosynthetic process (1); IMP biosynthetic process (6); ATP biosynthetic process (19)
